Disease: Severe Combined Immunodeficiency
Species: Homo sapiens
Database: DisGeNET, all sources
UMLS: C0085110
Class: Disease or Syndrome

Score 0.3 or more (20):
- JAK3 (Janus kinase 3)
- PRKDC (protein kinase, DNA-activated, catalytic subunit)
- RAG1 (recombination activating 1)
- CD3E (CD3 epsilon subunit of T-cell receptor complex)
- ZAP70 (zeta chain of T cell receptor associated protein kinase 70)
- CD3D (CD3 delta subunit of T-cell receptor complex)
- ADA (adenosine deaminase)
- IL2RG (interleukin 2 receptor subunit gamma)
- IL7R (interleukin 7 receptor)
- LIG4 (DNA ligase 4)
- RAG2 (recombination activating 2)
- DCLRE1C (DNA cross-link repair 1C)
- PTPRC (protein tyrosine phosphatase receptor type C)
- AK2 (adenylate kinase 2)
- CD247 (CD247 molecule)
- CORO1A (coronin 1A)
- IL21R (interleukin 21 receptor)
- TBX1 (T-box transcription factor 1)
- TCN2 (transcobalamin 2)
- TFRC (transferrin receptor)

Score 0.1 to 0.3 (15):
MTHFD1, XRCC4, CHD7, TTC7A, RMRP, BCL11B, CD34, ATN1, IL2, MYH7, MYOC, PGM3, RAC2, PKIG, MYOCOS

Score below 0.1, mostly text-mined (249):
ORAI1, IL7, FOXN1, IL18R1, EBI3, LINC02605, CD19, PNP, ACTB, IL4, IL15, PLAU, MS4A1, DPP4, FUT1, LGALS1, STIM1, TP53, KRT20, POTEF, ALB, AIRE, BCL2, CCND2, CD28,
CD40, CDK2, CSF2, CSF3, CYBB, EPHA2, HLA-C, IFNA1, IFNA13, IL10, LBR, PECAM1, PPARG, RFXAP, SOAT1, STAT3, STAT5A, SYK, TRBV20OR9-2, TGFB1, TNF, CXCR4, MIA, PDLIM7, NOD1,
TNFSF13B, IL22, FOXP3, IL23A, IL21, CARD11, MIR17HG, ABL1, ACP3, ACTN4, ADCP1, PARP1, ANXA2, KLK3, ATM, B2M, CCND1, BCL6, BTK, C1QBP, CAMP, CASP3, CD3G, CD38, CD40LG,
CDH3, CDH17, CDK4, CDKN2A, CEACAM5, CEACAM3, CEACAM7, CCR5, CTLA4, CYP2J2, DHFR, DMD, DOCK2, E2F1, EMP2, ENG, EPHA3, ERBB2, EXTL3, F3, F9, GPC5, FOXM1, MLANA, FN1,
GHR, GPT, HIF1A, HLA-B, HPCA, HPGD, SP110, IFNAR2, IFNG, CCN1, IKBKB, IL1B, IL2RA, IL2RB, IL3, IL6, IL9, CXCR2, IL18, PDX1, ITGAV, ITGB3, JAK2, CD82, STMN1,
LCK, LDHC, LDLR, LMNA, LRP5, LTF, EPCAM, MELTF, MME, MMP1, MMP9, MMP13, MMP14, MPL, MUC1, MYC, MYD88, MYO1E, NBN, NCAM1, NME1, NNMT, NOTCH1, NT5E, OTC,
PAEP, REG3A, PAPPA, PAX1, PCNA, ABCB1, PIK3CA, PIK3CB, PIK3CD, PIK3CG, PIK3R1, POU1F1, SRGN, KLK6, PSG2, PSMA6, PTEN, PTGS2, RET, ABCE1, ROBO1, RPS19, CXCL12, SLC20A1, SMN1,
SOX1, SPARC, STAT1, STAT5B, TAPBP, TEK, TGFBR1, THRB, THY1, TYRP1, VEGFA, VIM, VTN, XRCC5, PDHX, CDR3, LGR5, TP63, PROM1, ASAP2, IER3, INA, MTA2, KLF4, CER1,
CXCL14, DCLRE1A, ACTR2, PDPN, CTCF, HPSE, MRPS30, PAPOLA, RASSF1, PHB2, PDAP1, TUSC2, WDTC1, TBC1D9, ANGPTL2, AMACR, C3CER1, RASGRP3, MTHFD1L, LDLRAP1, LAT, IGHD7-27, ASAP1, LINC00328, TNFRSF12A,
SPA17, APBB1IP, MTPAP, PRMT6, PACC1, NLRP2, TWSG1, AICDA, PRM3, ERVK-6, CARD9, HIF3A, NHEJ1, COL18A1, DOCK8, CCDC54, ADO, SLC46A1, NLRP3, RTL1, LINC01194, MIR34A, NCF1, ERVK-32
